KLF10 (KLF transcription factor 10)
Homo sapiens, ChEA3 tissue library, retina

Content: genes co-expressed with the factor in samples of this tissue

Co-expressed genes (300):
GADD45A, STARD5, TEAD3, SYPL1, PGRMC2, JUN, TMEM87B, HACD2, TNFRSF10B, TUFT1, RAB12, TAF13, SWAP70, FOXD2, JPH2, CCN1, PRKCI, ELF1, ACVR1, SRF, PPP1R15A, CMPK1, MYL12A, MTPN, YES1,
FERMT2, JAZF1, UTP3, TMEM43, KANK2, UBE2H, AHCYL1, CHMP4B, ARCN1, TIMP2, BMP1, EMP1, PLOD2, CHSY1, LIMS1, EDEM1, EVC, MSANTD3, TXNIP, REEP3, UBE2J1, CAST, HEXIM1, TMEM123, SCPEP1,
WDFY1, RAD23B, PAWR, TGOLN2, PERP, ARHGEF10, CAPN2, S100A3, PKP2, CLIC4, ACTR2, SPEG, GOLGA5, KCTD9, CSRNP1, CLCF1, CLINT1, MUC1, TMED2, DSG2, VAMP7, LRRFIP1, NOD1, PPP1R13L, LAMC1,
HTR7P1, CDK11A, IL12A, PTP4A1, ADRB2, TGIF1, RRAS2, PLS3, BTG3, AMTN, IER2, DSTN, MOSPD1, ZDHHC7, RBM24, CD99, MLXIP, ADAM9, ANXA1, FRMD6, SDC4, RP11-168J18.6, REXO2, PLPP1, ANTXR1,
ESYT2, SBDS, NRBF2, CDV3, KLF5, ERO1A, LATS2, PRICKLE4, MYL12B, CCDC59, PHLDA3, KRT10, EIF2AK4, CCDC71L, ALDH1B1, SLC35D2, LOXL2, TRAM2, CAP2, CTTN, OPN3, NAA50, SEC24D, TWF1, S100A2,
CREB3L2, TIPARP, MAFG, CALD1, RNF39, SEC23A, ITPRIP, LTB4R, TRAM1, MYL9, GLTP, SERTAD3, ZDHHC20, TM9SF3, BTN2A1, SPTSSA, FAM114A1, LEPROT, RHOA, DDR2, CH17-260O16.1, LAMP1, AC013461.1, PGGHG, PDLIM7,
TWIST1, LOX, GLIPR2, THOC6, CPNE3, IARS2, VPS26A, EIF3J, RHBDF1, TPM4, CASP7, BAX, GCSAM, GOLM2, SUCLG2, DAPK3, GBE1, MYLK, LRRC42, CERCAM, PLK2, PABPC4, EXT1, UBE2A, KDSR,
SMAD7, KLHL5, B3GNT9, MRPS10, SPTLC1, FOXA1, TAGLN2, CHMP1B, GAR1, SAP30, TPM1, CPOX, NR2F2, ANXA5, AJUBA, RBMS1, MGAT4B, LMNTD2, DPM1, FOSL2, CH507-42P11.8, CRTAP, TPCN1, FLNA, C5orf15,
FAS, RAB13, YME1L1, ARRDC4, TMEM165, PXDN, IGFBP7, PXDC1, DEGS1, FHL3, LAPTM4A, GNG12, TCEAL9, DNAJC25-GNG10, FKBP9, RALB, DSC3, MCL1, SLC66A3, GAPDHS, RALBP1, MMP14, RASSF7, UGCG, RP4-614O4.11,
RGL3, ACKR3, NIPAL4, ITGB5, PDE1C, ACTR3, NR2F1, BLOC1S2, STX4, POFUT2, NAGS, ITGB1, ATP10D, RIDA, TRIM5, UCN2, ARHGEF1, EGR1, DLG1, TRIAP1, RRAS, MYOF, CD58, POGLUT3, ARPC2,
CTSB, ERLIN1, PALLD, TUBB6, ZNF703, MTMR11, DUOXA1, PALM2AKAP2, RBM7, NAT1, MAP7D3, WNT3, PPM1M, XRCC4, SPOCD1, ELK3, PARVA, CCDC9B, SMARCA1, UACA, ACTN1, GATA6, FBN1, LTV1, GTF2E2,
TMEM263, CEMIP, HSPB1, SPAG1, ARPC5, VPS4B, EIF5B, SRPX, SLC25A43, DMRT3, ARF4, NUS1, AC093616.4, TGFBI, FSTL1, RPS27L, MPZL1, TMBIM1, CCDC47, LGALS2, LRRC8E, MTDH, MYH9, EHD2, ZYX
